Abnormal Brain Wave Pattern MP:0004994
Mus musculus, Enrichr library MGI Mammalian Phenotype Level 4 2024

Set type: genes associated with a phenotype
Resource: http://www.informatics.jax.org/

Genes (61):
Lrrc4b, Sstr2, SLC2A14, Scn1b, Ryr2, Cacng2, Kcna1, Git1, Shank3, Slc17a8, Cacna1i, Kcna2, Chrna4, Ube3a, Trpm2, Kdm1a, Gad1, Rai1, Per1, Cstb, Gabbr2, Hnrnph2, Hivep2, Mecp2, Cntnap2,
Scn1a, Foxo6, Slc9a9, Sik3, Scn10a, Snap91, Lamp5, Pcdh19, Chrm3, Sstr1, Epm2a, Dnm1, Hnrnpu, Gjd2, Per2, Kcnc2, Gabrg2, Bsn, Scamp5, Ap3d1, Cacna2d2, Neurod1, Per3, Elavl3, Nos1,
Elfn1, Arx, Nalcn, Npas2, S1pr2, Cacna1a, Lgi1, Slc2a1, Nos2, Cacnb4, Senp2
